Pathway: Mevalonate Pathway
Species: Homo sapiens
Database: SMPDB, Enrichment Map gene sets
Identifier: SMP0121055

Genes (11):
- ACAT1 (acetyl-CoA acetyltransferase 1)
- FDFT1 (farnesyl-diphosphate farnesyltransferase 1)
- FDPS (farnesyl diphosphate synthase)
- HMGCR (3-hydroxy-3-methylglutaryl-CoA reductase)
- HMGCS1 (3-hydroxy-3-methylglutaryl-CoA synthase 1)
- IDI1 (isopentenyl-diphosphate delta isomerase 1)
- LSS (lanosterol synthase)
- MVD (mevalonate diphosphate decarboxylase)
- MVK (mevalonate kinase)
- PMVK (phosphomevalonate kinase)
- SQLE (squalene epoxidase)
